Organism: Homo sapiens
Source: MSigDB 2026.2.Hs, Human Phenotype Ontology

Members (83):
ADK, AIMP2, ARV1, ARX, ASNS, ATRX, CACNA2D1, CACNA2D2, CCDC88A, COG7, COL4A2, CRIPT, CRNKL1, DENND5A, DNM1L, DST, ELOVL4, EML1, EPG5, FARS2, FDFT1, FGF13, FLVCR1, GLUL, GLYCTK,
GOSR2, GRIN1, GRIN2A, GTPBP1, GTPBP2, GUF1, H4C3, IREB2, ISCA2, JKAMP, KATNB1, KCNQ2, KCNT1, KCNT2, LIPT2, MFF, NDE1, NECAP1, NEUROG1, OPA1, PARS2, PEX1, PEX10, PEX11B, PEX12,
PEX13, PEX14, PEX16, PEX19, PEX2, PEX26, PEX3, PEX5, PEX6, PIGA, PIGU, PIGW, PLEKHG2, PRPS1, PRUNE1, PSAT1, PTPN23, QARS1, RARS2, RELN, SETBP1, SLC12A2, SLC39A8, SLC9A6, STRA6,
SZT2, TBCK, TMEM63B, TRA2B, UNC80, WASHC4, WDR4, ZNF526

Gene set: HP_PROFOUND_GLOBAL_DEVELOPMENTAL_DELAY
Profound global developmental delay. A profound delay in the achievement of motor or mental milestones in the domains of development of a child. [https://orcid.org/0000-0002-6410-0882]
Exact source: HP:0012736
